# glycerol-3-phosphate shuttle

Organism: Rattus norvegicus
Source: Gene Ontology annotations
Aspect: biological process
Evidence codes: IBA biological aspect of ancestor; IEA electronic annotation; ISO sequence orthology

The process of transferring reducing equivalents from NADH in the cytosol into the mitochondria via glycerol-3-phosphate. Cytosolic glycerol-3-phosphate dehydrogenase uses NADH to convert dihydroxyacetone phosphate (DHAP) to glycerol-3-phosphate (G3P) in the cytosol; G3P then diffuses into the mitochondria where mitochondrial glycerol-3-phosphate dehydrogenase uses FAD to convert G3P back to DHAP; the electrons on the reduced FADH2 are then available for use in the electron transport chain, and DHAP returns to the cytosol to complete the cycle.

Genes annotated directly (2):
- Gpd1 (glycerol-3-phosphate dehydrogenase 1): acts upstream of or within, ISO | involved in, ISO
- Gpd2 (glycerol-3-phosphate dehydrogenase 2): involved in, IBA; IEA; ISO

Identifier: GO:0006127
Synonyms: glycerol phosphate shuttle; glycerophosphate shuttle
Parent terms: is a NAD+ metabolic process
